# patent ductus venosus

Organism: Mus musculus
Source: Mouse Genome Informatics, Mammalian Phenotype annotations of single-gene genotypes

failure of the embryonic connection between the portal vein and inferior vena cava formed by the left umbilical vein (that allows oxygenated blood to bypass the developing liver) to close in adults

Genes whose perturbation gives this phenotype (3):
- Ahr (aryl-hydrocarbon receptor): Ahr<tm1Bra>/Ahr<tm1Bra> PMID:12621046; Ahr<tm1Bra>/Ahr<tm1Bra> PMID:15545609; Ahr<tm2Bra>/Ahr<tm2Bra> PMID:12621046; 3 more
- Arnt (aryl hydrocarbon receptor nuclear translocator): Arnt<tm1Bra>/Arnt<tm1Bra> PMID:15545609
- Aip (aryl-hydrocarbon receptor-interacting protein): Aip<tm2Bra>/Aip<tm2Bra> PMID:18669605; Aip<tm2Bra>/Aip<+> PMID:18669605; Aip<tm1Bra>/Aip<+> PMID:18669605

Identifier: MP:0004004
Parent terms: is a abnormal vascular regression; is a abnormal ductus venosus morphology
